methylglutaconyl-CoA hydratase activity
Aspergillus nidulans FGSC A4, Gene Ontology annotations

Catalysis of the reaction: (S)-3-hydroxy-3-methylglutaryl-CoA = trans-3-methylglutaconyl-CoA + H2O.

Identifier: GO:0004490
Parent terms: is a hydro-lyase activity
Aspect: molecular function
Evidence codes: IBA biological aspect of ancestor; IMP mutant phenotype

Genes annotated directly (2):
- ANIA_02896 (putative mitochondrial methylglutaconyl-CoA hydratase (Auh)): enables, IBA
- ANIA_05273 (protein hlyA): enables, IMP PMID:15181004
